GO term: nucleoside:sodium symporter activity
Species: Caenorhabditis elegans
Database: Gene Ontology annotations
Description: Enables the transfer of a solute or solutes from one side of a membrane to the other according to the reaction: nucleoside(out) + Na+(out) = nucleoside(in) + Na+(in).
Identifier: GO:0005415
Parent terms: is a nucleoside transmembrane transporter activity; is a solute:sodium symporter activity
Aspect: molecular function
Evidence codes: IBA biological aspect of ancestor

Genes annotated directly (2):
- slc-28.1 (Concentrative nucleoside transporter C-terminal domain-containing protein;Sodium/nucleoside cotransporter): enables, IBA
- slc-28.2 (Sodium/nucleoside cotransporter): enables, IBA
